Organism: Homo sapiens
Source: Harmonizome dataset Pathway Commons Protein-Protein Interactions
Set type: interacting protein
Association: protein-protein associations from low-throughput or high-throughput protein-protein interaction data
Measurement: association by data aggregation

Genes (1041):
ABCF1, ABCF3, ACIN1, ACLY, ACTA2, ACTB, ACTBL2, ACTL6A, ACTR1A, ACTR2, ADNP, AFG2A, AFG2B, AGO1, AGO2, AGO3, AHCY, AHNAK, AIFM1, AIMP1, AIMP2, ALB, ALDH1B1, ALDH3A2, ALYREF,
AMPD1, ANAPC1, ANLN, ANXA7, AP1B1, AP3B1, APBB1IP, API5, APOBEC3B, AQR, ARAP1, ARCN1, ARF4, ARF5, ARFGEF2, ARHGEF1, ARHGEF2, ARHGEF7, ARID1A, ATG3, ATG4A, ATG4B, ATG7, ATM, ATP1A1,
ATP5F1A, ATP5F1B, ATR, ATRX, ATXN2L, AURKA, AURKB, BABAM1, BAG3, BAG4, BAZ1A, BCAS2, BCL7C, BCLAF1, BEND5, BLM, BRD8, BRIX1, BTAF1, BUB1, BUB1B, BUB3, BUD23, BUD31, BZW1,
BZW2, C18orf32, C1orf116, C1QBP, CAD, CAMK2G, CAND1, CAPG, CAPRIN1, CAPZA1, CASC3, CCAR1, CCDC9, CCNB1, CCNT1, CCT2, CCT3, CCT4, CCT5, CCT6A, CCT7, CCT8, CDC16, CDC23, CDC27,
CDC40, CDC5L, CDC73, CDK1, CDK11A, CDK12, CDK3, CDK9, CDKN2AIP, CELF2, CFAP410, CFL1, CHD1L, CHD3, CHD4, CHD7, CHD8, CHEK1, CHERP, CHTOP, CIRBP, CIZ1, CKAP5, CKB, CLINT1,
CLP1, CLTC, CLTCL1, CNOT1, COPA, COPB1, COPB2, COPE, COPG1, COPG2, COPS3, COPS5, COPS6, COPZ1, COXFA4, CPNE3, CPSF1, CPSF2, CPSF3, CPSF4, CPSF6, CPSF7, CRNKL1, CSDE1, CSE1L,
CSK, CSNK1D, CSNK2A1, CSNK2A2, CSTB, CSTF2, CSTF3, CTNNA1, CTPS1, CTTN, CUL1, CUL3, CWC15, CWC22, CWF19L1, CYP2C8, DAP3, DARS1, DAZAP1, DBR1, DCAF7, DCTN1, DCTN2, DDX1, DDX17,
DDX19A, DDX19B, DDX20, DDX21, DDX23, DDX39A, DDX39B, DDX3X, DDX41, DDX42, DDX46, DDX5, DDX55, DDX6, DENND3, DEPDC7, DGAT2L7P, DGKA, DHX15, DHX16, DHX33, DHX38, DHX40, DHX9, DIAPH1,
DIAPH3, DIDO1, DIS3, DLAT, DLD, DMAP1, DMWD, DNAJA1, DNAJA2, DNAJC10, DNAJC13, DNAJC7, DNHD1, DNM1L, DNM2, DOCK1, DOCK2, DOCK7, DOCK9, DPF2, DRG1, DSP, DYNC1H1, DYNC1LI2, DYRK1A,
EBNA1BP2, EEF1A1, EEF1A2, EEF1E1, EEF1G, EEF2, EEFSEC, EFTUD2, EHD1, EHD4, EHHADH, EIF2S1, EIF2S2, EIF2S3, EIF3A, EIF3B, EIF3C, EIF3D, EIF3E, EIF3F, EIF3G, EIF3H, EIF3I, EIF3K, EIF3L,
EIF3M, EIF4A1, EIF4A3, EIF4B, EIF4G1, EIF4G2, EIF4H, EIF5A, EIF5A2, EIF5B, ELAVL1, EMG1, ENAH, ENO2, EPB41L5, EPPK1, EPRS1, EPS8L2, ERBB4, ERBIN, ERH, ETF1, ETV6, EWSR1, EXOC1,
EXOC2, EXOC3, EXOC4, EXOC5, EXOC7, EXOSC10, EXOSC2, EXOSC6, F8, FANCI, FASN, FEN1, FERMT1, FHOD1, FIP1L1, FLG2, FLNC, FMR1, FOXK1, FOXK2, FUBP1, FUOM, FUS, FXR1, FYCO1,
FYTTD1, G3BP1, G3BP2, GABARAP, GABARAPL2, GAPDH, GART, GATAD2A, GATAD2B, GBA1, GCN1, GEMIN4, GEMIN5, GFAP, GMDS, GMPS, GNA14, GRB2, GRWD1, GSDME, GSPT1, GSTP1, GTF2B, GTF2I, GTF3C1,
GTF3C2, GTF3C3, GTF3C4, GTPBP4, GULP1, H1-2, H2AC1, H2AC7, H2BC21, H2BC7, H3-4, H4C6, HACD3, HADHA, HADHB, HBS1L, HDAC1, HDAC2, HDLBP, HELLS, HIP1R, HIRA, HLTF, HMGB2, HNF4A,
HNRNPA0, HNRNPA1, HNRNPA2B1, HNRNPA3, HNRNPAB, HNRNPC, HNRNPCL1, HNRNPD, HNRNPDL, HNRNPF, HNRNPH1, HNRNPH2, HNRNPH3, HNRNPK, HNRNPL, HNRNPLL, HNRNPM, HNRNPR, HNRNPU, HNRNPUL1, HNRNPUL2, HSD17B4, HSP90AA1, HSP90AB1, HSP90AB2P,
HSP90B1, HSPA12A, HSPA1B, HSPA1L, HSPA4, HSPA4L, HSPA5, HSPA6, HSPA7, HSPA8, HSPA9, HSPB1, HSPD1, HSPH1, HTATSF1, IARS1, IGF2BP1, IK, ILF2, ILF3, ILK, INTS1, INTS12, INTS13, INTS3,
IPO5, IPO9, IQCB1, IQGAP1, IQGAP2, IQSEC1, IRS1, IRS4, ISY1, ITGB4, KANSL1, KARS1, KCNAB2, KDM1A, KEAP1, KHDRBS1, KHSRP, KIF11, KIF21A, KIF27, KIF2C, KIF4A, KIFBP, KLF5, KLHL12,
KMT2D, KPNA1, KPNA2, KPNB1, KRT1, KRT10, KRT13, KRT14, KRT2, KRT24, KRT27, KRT5, KRT71, KRT75, KRT9, KTI12, KYAT3, LARP1, LARP4B, LARS1, LDHA, LDHB, LDLRAP1, LEMD3, LGALS3BP,
LIG3, LIMS1, LIN28A, LMNA, LRCH1, LRPPRC, LRRC40, LRRC47, LRWD1, LSM14A, LSM2, LSM3, LSM4, LSM6, LSM7, LTV1, LUC7L2, MAD1L1, MAGED2, MAGOH, MAGOHB, MAP1A, MAP1B, MAP1LC3A, MAP1S,
MAP2K2, MAP2K3, MAP2K7, MAP4, MAP7D1, MAPK1, MARS1, MAT2A, MATR3, MBD3, MCCC2, MCM3, MDH2, MDN1, MED4, METTL13, MFAP1, MFN2, MIF, MLH1, MLKL, MMP2, MORF4L1, MORF4L2, MOV10,
MPO, MRE11, MRPS11, MRPS14, MRPS22, MSH2, MSH6, MTA2, MTAP, MTCH1, MTDH, MTHFD1, MTHFD1L, MTREX, MVP, MYCBP2, MYH9, MYO15B, MYO1B, MYPN, NAA38, NACC1, NAP1L1, NBN, NCAPD2,
NCAPG, NCAPH, NCOA5, NCOR1, NCOR2, NDC80, NEK1, NELFB, NELFCD, NFIC, NFKB1, NHERF2, NIBAN2, NIPBL, NIPSNAP1, NIPSNAP2, NKAP, NME1, NOB1, NOLC1, NONO, NOTCH1, NPM1, NR2C2, NR2F2,
NR2F6, NSF, NSMAF, NSRP1, NSUN5, NUCLEOLIN, NUDC, NUDCD1, NUDT21, NUF2, NUP153, NUP155, NUP160, NUP214, NUP37, NXF1, OAT, OLA1, OPA1, ORC2, ORC3, OXSR1, PABPC1, PABPC4, PABPN1,
PAIP1, PAK1, PAK4, PARP1, PARP4, PARVA, PARVB, PAXIP1, PBRM1, PCBP1, PCBP2, PCF11, PCID2, PCMT1, PCNA, PDCD6, PDCD6IP, PDIA6, PDLIM7, PDXK, PEF1, PELP1, PFKM, PFKP, PGAM5,
PHF5A, PHGDH, PHLPP1, PHLPP2, PICALM, PIK3R4, PJA1, PKM, PKN2, PKP3, PLEC, PLK1, PLOD1, PLOD3, PLRG1, PNN, PNO1, POFUT2, POGZ, POLD1, POLD2, POLD3, POLDIP3, POLE, POLR1B,
POLR1C, POLR2A, POLR2E, PPA1, PPIA, PPIE, PPP1CA, PPP1CC, PPP2R1A, PPP2R1B, PRDX1, PRDX2, PRDX3, PRDX6, PRKAG1, PRKAR2A, PRKCI, PRKDC, PRMT1, PRP4K, PRPF19, PRPF38A, PRPF38B, PRPF39, PRPF40A,
PRPF6, PRPF8, PRRC2A, PSMB5, PSMC1, PSMC2, PSMC3, PSMC4, PSMC5, PSMC6, PSMD1, PSMD11, PSMD12, PSMD13, PSMD2, PSMD3, PSPC1, PTBP1, PTBP3, PTPN6, PUF60, PUM2, PURA, PUS7, PUS7L,
PWP1, PYM1, QARS, RAB11FIP5, RACGAP1, RAD18, RAD21, RAD50, RAD51AP1, RAE1, RALY, RANBP2, RANGAP1, RARS1, RASAL3, RASSF1, RASSF5, RAVER1, RBBP5, RBBP6, RBBP7, RBM10, RBM12, RBM12B, RBM14,
RBM15, RBM15B, RBM17, RBM22, RBM26, RBM27, RBM3, RBM39, RBM4, RBM42, RBM45, RBM7, RBM8A, RBMX, RBMX2, RBMXL2, RCBTB1, RCC2, RCOR1, RECQL, RFC1, RFC2, RFC3, RFC4, RFC5,
RIF1, RIN1, RING1, RIOK1, RNF2, RNMT, RNPS1, ROCK2, RPL10, RPL11, RPL12, RPL13, RPL13A, RPL14, RPL15, RPL17, RPL18, RPL18A, RPL19, RPL21, RPL22, RPL23, RPL23A, RPL24, RPL26,
RPL26L1, RPL27A, RPL28, RPL3, RPL31, RPL35, RPL36, RPL36A, RPL37, RPL38, RPL4, RPL5, RPL6, RPL7, RPL7A, RPL8, RPLP0, RPLP1, RPLP2, RPS10, RPS11, RPS12, RPS13, RPS14, RPS15A,
RPS16, RPS17, RPS18, RPS19, RPS2, RPS20, RPS23, RPS24, RPS25, RPS26, RPS28, RPS29, RPS3, RPS3A, RPS4X, RPS6, RPS6KA4, RPS6KB2, RPS7, RPS8, RPS9, RRP1, RTCB, RTRAF, RUVBL1,
RUVBL2, S100A9, SACK1G, SAFB, SAFB2, SAMHD1, SAP18, SAP30BP, SART1, SCAF1, SCAF11, SCYL2, SDF4, SDHA, SEC23A, SEC23B, SEC24B, SEC31B, SEC61A1, SEH1L, SEPTIN7, SEPTIN9, SERBP1, SET, SETX,
SF3A1, SF3A3, SF3B1, SF3B2, SF3B3, SF3B4, SFPQ, SHMT2, SHOC2, SHROOM3, SIK3, SIRT7, SKI, SKIL, SLC25A12, SLC25A13, SLC25A3, SLC25A5, SLC25A6, SLC34A2, SLIRP, SMAD2, SMAD3, SMAD4, SMARCA2,
SMARCA5, SMARCAD1, SMARCAL1, SMARCB1, SMARCC1, SMARCC2, SMARCD1, SMARCE1, SMC1A, SMC2, SMC3, SMC4, SMCHD1, SMN2, SMURF2, SND1, SNRNP200, SNRNP40, SNRNP70, SNRPA1, SNRPB, SNRPB2, SNRPC, SNRPD1, SNRPD2,
SNRPD3, SNRPE, SNRPG, SNUPN, SNW1, SON, SPTAN1, SPTBN1, SQOR, SQSTM1, SREK1, SRP14, SRP19, SRP54, SRP68, SRP72, SRP9, SRPK1, SRPK2, SRPX, SRRM1, SRRM2, SRRT, SRSF1, SRSF10,
SRSF11, SRSF12, SRSF2, SRSF3, SRSF4, SRSF5, SRSF6, SRSF7, SRSF8, SRSF9, SSB, SSBP1, SSR4, STAG1, STK3, STK4, STRAP, STRBP, SUB1, SUGT1, SUPT4H1, SUPT5H, SUPV3L1, SYMPK, SYNCRIP,
TAF12, TAF15, TAF9, TAOK1, TARDBP, TBL1XR1, TCP1, TECR, TFG, THOC1, THOC2, THOC6, THRAP3, TIA1, TIAL1, TIMM50, TLN1, TMEM160, TMPO, TNRC6B, TOX4, TPR, TRA2A, TRA2B, TRAP1,
TRIM21, TRIM25, TRIM28, TRIM41, TRIP12, TRIP13, TRMT112, TRMT2A, TRMT6, TRMT61A, TRUB1, TSG101, TSLIG3A, TSLIG3B, TTK, TUBA1B, TUBA1C, TUBA3C, TUBA3E, TUBA4A, TUBB, TUBB1, TUBB2A, TUBB3, TUBB4B,
TUBG1, TUBGCP2, TUBGCP3, TUFM, TWF1, TXN, U2AF1, U2AF2, U2SURP, UBA5, UBA52, UBC, UBE2L3, UBE2M, UBE2N, UBE2Q1, UBL4A, UCHL5, UHRF1, UNC45A, UPF1, UPF2, USP10, USP12, USP39,
USP48, USP7, VASP, VAV2, VIM, VPS33B, VRK1, VWA8, WAPL, WDR18, WDR20, WDR33, WDR48, WDR5, WIZ, WRNIP1, WWP2, XAB2, XPO6, XRCC5, XRCC6, XRN2, YAE1, YBX1, YBX3,
YLPM1, YTHDC1, YTHDC2, YTHDF2, YTHDF3, YY1, ZC3H11A, ZC3H13, ZC3H14, ZC3HAV1, ZCCHC10, ZCCHC8, ZFYVE9, ZNF326, ZNF638, ZNF787

Set: DHX8
DEAH (Asp-Glu-Ala-His) box polypeptide 8. This gene is a member of the DEAH box polypeptide family. The encoded protein contains the DEAH (Asp-Glu-Ala-His) motif which is characteristic of all DEAH box proteins, and is thought to function as an ATP-dependent RNA helicase that regulates the release of spliced mRNAs from spliceosomes prior to their export from the nucleus. This protein may be required for the replication of human immunodeficiency virus type 1 (HIV-1). Alternative splicing results in multiple transcript variants. [provided by RefSeq, Oct 2014] (NCBI Entrez Gene Database, 1659)
Link: http://www.ncbi.nlm.nih.gov/gene/1659
